Organism: Homo sapiens
Source: DSigDB
Evidence: approved drug, ChEMBL activity

Targets (1):
- CHRM1 (cholinergic receptor muscarinic 1)

Compound: ATROPINE
